# transcription termination site sequence-specific DNA binding

Organism: Rattus norvegicus
Source: Gene Ontology annotations
Aspect: molecular function
Evidence codes: IBA biological aspect of ancestor; IEA electronic annotation; ISO sequence orthology

Binding to a sequence of DNA that promotes termination by RNA polymerase. The transcribed region might be described as a gene, cistron, or operon.

Genes annotated directly (2):
- Xrn2 (5'-3' exoribonuclease 2): enables, IEA; ISO
- Setx (senataxin): enables, IBA; IEA; ISO

Identifier: GO:0001147
Parent terms: is a transcription cis-regulatory region binding
